REST (Homo sapiens): relations recorded in curated interaction databases

REST interacts with ACTBL2 (BioGRID) [PMID 27976729]; ADAMTS6 (BioGRID) [PMID 27976729]; ADIPOQ (BIND) [PMID 15035981]; AGRN (BioGRID) [PMID 29872149]; ALYREF (BioGRID) [PMID 27976729]; AMOTL2 (BioGRID) [PMID 27976729]; APEX1 (BioGRID) [PMID 28986522]; ARPC4 (BIND) [PMID 15035981]; ATP5F1B (BioGRID) [PMID 27976729]; AURKA (BioGRID) [PMID 28218735]; BRAF (BioGRID) [PMID 27976729]; BTRC (IntAct/DIP/BioGRID) [PMID 18354482, 18354483, 24760862, 25197063, 25299066, 25453754 and 2 more]; C1QBP (BioGRID) [PMID 27976729]; C1orf35 (BioGRID) [PMID 27976729]; CAT (BioGRID) [PMID 27976729]; CBX3 (DIP/BioGRID) [PMID 17468742, 27976729]; CCDC14 (BIND) [PMID 15035981]; CCDC180 (BioGRID) [PMID 27976729]; CDYL (BioGRID) [PMID 19061646]; CELSR3 (BioGRID) [PMID 25113559]; CHD8 (IntAct) [PMID 27602517]; CHERP (BioGRID) [PMID 27976729]; CLASP2 (BIND) [PMID 15035981]; CLU (BIND) [PMID 15035981]; CNGB3 (BIND) [PMID 15035981].
REST interacts with COL12A1 (BioGRID) [PMID 27976729]; COL22A1 (BioGRID) [PMID 27976729]; CSNK1E (BioGRID) [PMID 24760862]; CTDSP1 (BIND/BioGRID) [PMID 15681389, 25197063]; CTDSPL (BIND) [PMID 15035981]; CUL1 (DIP) [PMID 18354482]; CUL4B (BioGRID) [PMID 34026424]; CYSRT1 (BioGRID) [PMID 27976729]; DDX17 (BioGRID) [PMID 27976729]; DDX21 (BioGRID) [PMID 27976729]; DDX3X (BioGRID) [PMID 27976729]; DDX47 (BioGRID) [PMID 27976729]; DDX54 (BioGRID) [PMID 27976729]; DHX9 (BioGRID) [PMID 27976729]; DMAP1 (BioGRID) [PMID 27976729]; DMD (BioGRID) [PMID 27976729]; DOCK11 (BioGRID) [PMID 27976729]; DVL2 (BioGRID) [PMID 34299191]; E2F6 (IntAct/DIP) [PMID 17468742]; EBAG9 (BIND) [PMID 15035981]; EHMT2 (BIND/IntAct/DIP/BioGRID) [PMID 15200951, 17468742]; EIF2S1 (BioGRID) [PMID 27976729]; EIF4A3 (BioGRID) [PMID 23084401]; ELAVL1 (BioGRID) [PMID 27976729]; ENPP2 (BIND) [PMID 15035981].
REST interacts with EPHA3 (BIND) [PMID 15035981]; EWSR1 (BioGRID) [PMID 27976729]; EXT1 (BIND) [PMID 15035981]; EZH2 (BioGRID) [PMID 27634302]; FAU (BioGRID) [PMID 27976729]; FBL (BioGRID) [PMID 27976729]; FBXW11 (IntAct/DIP/BioGRID) [PMID 18354482, 18354483, 22017875, 24500709, 25332235, 25515538 and 1 more]; FBXW2 (BioGRID) [PMID 18354482]; FBXW4 (BioGRID) [PMID 18354482]; FBXW5 (BioGRID) [PMID 18354482]; FBXW7 (BioGRID) [PMID 18354482]; FBXW8 (BioGRID) [PMID 18354482]; FGFR1 (BIND) [PMID 15035981]; FHIT (BIND) [PMID 15035981]; FHL1 (BioGRID) [PMID 27976729]; FOXK2 (BioGRID) [PMID 27773593]; G3BP2 (BioGRID) [PMID 27976729]; GAP43 (BIND) [PMID 15035981]; GNPTAB (BioGRID) [PMID 27976729]; GRIA2 (BioGRID) [PMID 21948504]; GTF2B (BioGRID) [PMID 15197246]; GTF2E2 (BIND) [PMID 15035981]; H1-0 (BioGRID) [PMID 27976729]; H1-10 (BioGRID) [PMID 27976729]; H1-2 (BioGRID) [PMID 27976729].
REST interacts with H2AC14 (BioGRID) [PMID 27976729]; H2AC6 (BioGRID) [PMID 27976729]; H2BC11 (BioGRID) [PMID 27976729]; H2BC12L (BioGRID) [PMID 27976729]; H2BC15 (BioGRID) [PMID 27976729]; H2BC21 (IntAct/BioGRID) [PMID 30021884]; H2BC26 (BioGRID) [PMID 27976729]; H2BC5 (IntAct/BioGRID) [PMID 27976729, 30021884]; H2BC9 (BioGRID) [PMID 27976729]; H3C13 (BioGRID) [PMID 27976729]; H3C14 (BioGRID) [PMID 27976729]; H3C15 (BioGRID) [PMID 27976729]; H4C1 (BioGRID) [PMID 27976729, 30804502]; H4C11 (BioGRID) [PMID 27976729, 30804502]; H4C12 (BioGRID) [PMID 27976729, 30804502]; H4C13 (BioGRID) [PMID 27976729, 30804502]; H4C14 (BioGRID) [PMID 27976729, 30804502]; H4C15 (BioGRID) [PMID 27976729, 30804502]; H4C16 (BioGRID) [PMID 27976729, 30804502]; H4C2 (BioGRID) [PMID 27976729, 30804502]; H4C3 (BioGRID) [PMID 27976729, 30804502]; H4C4 (BioGRID) [PMID 27976729, 30804502]; H4C5 (BioGRID) [PMID 27976729, 30804502]; H4C6 (BioGRID) [PMID 27976729, 30804502]; H4C8 (BioGRID) [PMID 27976729, 30804502].
REST interacts with H4C9 (BioGRID) [PMID 27976729, 30804502]; HDAC1 (DIP/BioGRID) [PMID 10491605, 17468742, 17939992, 18806873]; HDAC2 (IntAct/DIP/BioGRID) [PMID 17468742]; HDAC4 (BioGRID) [PMID 17011572]; HDAC5 (BioGRID) [PMID 17011572, 27976729]; HERPUD1 (BIND) [PMID 15035981]; HESX1 (BIND) [PMID 15035981]; HEY1 (BIND) [PMID 15035981]; HMGA1 (BioGRID) [PMID 27976729]; HMGN1 (BioGRID) [PMID 27976729]; HNRNPA0 (BioGRID) [PMID 27976729]; HNRNPA3 (BioGRID) [PMID 27976729]; HNRNPAB (BioGRID) [PMID 27976729]; HNRNPD (BioGRID) [PMID 27976729]; HNRNPF (BioGRID) [PMID 27976729]; HNRNPL (BioGRID) [PMID 27976729]; HNRNPM (BioGRID) [PMID 27976729]; HNRNPR (BioGRID) [PMID 27976729]; HNRNPU (BioGRID) [PMID 27976729]; HOXA3 (BioGRID) [PMID 27976729]; HSP90AA1 (IntAct) [PMID 31361762]; HSPA1A (BioGRID) [PMID 27976729]; HSPA1B (BioGRID) [PMID 27976729]; HSPA5 (BioGRID) [PMID 27976729]; HSPA7 (BioGRID) [PMID 27976729].
REST interacts with HSPA8 (BioGRID) [PMID 27976729]; HSPA9 (BioGRID) [PMID 27976729]; HSPE1 (BioGRID) [PMID 27976729]; HTATSF1 (BioGRID) [PMID 27976729]; HTT (HPRD) [PMID 12881722]; IGF2BP1 (BioGRID) [PMID 27976729]; IGKV4-1 (BioGRID) [PMID 27976729]; ILF2 (BioGRID) [PMID 27976729]; ILF3 (BioGRID) [PMID 27976729]; JARID2 (BioGRID) [PMID 27976729]; KCNAB1 (BIND) [PMID 15035981]; KDM5C (IntAct/DIP/BioGRID) [PMID 17468742]; KEAP1 (IntAct) [PMID 34591642]; KIAA1549 (BioGRID) [PMID 27976729]; KIAA1671 (BioGRID) [PMID 27976729]; KNOP1 (BioGRID) [PMID 27976729]; KPNA2 (BioGRID) [PMID 27976729]; L3MBTL1 (DIP) [PMID 17468742]; LATS1 (BioGRID) [PMID 35941108]; LCN12 (BioGRID) [PMID 27976729]; LGALS3BP (BioGRID) [PMID 27976729]; LMNB1 (BioGRID) [PMID 27976729]; LTF (BIND) [PMID 15035981]; LYAR (BioGRID) [PMID 27976729]; MACROH2A1 (BioGRID) [PMID 27976729].
REST interacts with MANF (BIND) [PMID 15035981]; MAPK1 (BioGRID) [PMID 25197063]; MAPKAPK3 (BIND) [PMID 15035981]; MATR3 (BioGRID) [PMID 27976729]; MAX (DIP) [PMID 17468742]; MDM2 (BioGRID) [PMID 27004407, 34853296]; MEPCE (BioGRID) [PMID 29845934]; MGA (DIP) [PMID 17468742]; MKRN2 (BIND) [PMID 15035981]; MLH1 (BIND) [PMID 15035981]; MME (BIND) [PMID 15035981]; MOK (BioGRID) [PMID 27976729]; MRGBP (BioGRID) [PMID 27976729]; MRPL11 (BioGRID) [PMID 27976729]; MRPL24 (BioGRID) [PMID 27976729]; MRPS26 (BioGRID) [PMID 27976729]; MTMR4 (BioGRID) [PMID 27976729]; MTUS1 (BIND) [PMID 15035981]; MYC (BIND) [PMID 15035981]; NCL (BioGRID) [PMID 27976729]; NCOR1 (IntAct/DIP/BioGRID) [PMID 17468742]; NEUROG1 (BioGRID) [PMID 27976729]; NONO (BioGRID) [PMID 27976729]; NPM1 (BioGRID) [PMID 27976729]; NR1D2 (BioGRID) [PMID 27976729].
REST interacts with PABPC1 (BioGRID) [PMID 27976729]; PARP1 (BioGRID) [PMID 27976729]; PBK (BIND) [PMID 15035981]; PDCL2 (BioGRID) [PMID 27976729]; PENK (BIND) [PMID 15035981]; PIN1 (BioGRID) [PMID 25197063]; PLK1 (BioGRID) [PMID 25453754]; POLR2E (BioGRID) [PMID 27976729]; POPDC2 (BIND) [PMID 15035981]; PPID (BioGRID) [PMID 27976729]; PPP1CB (BioGRID) [PMID 27976729]; PSCA (BIND) [PMID 15035981]; PSIP1 (BioGRID) [PMID 27976729]; PSME1 (BioGRID) [PMID 27976729]; PTPRG (BIND) [PMID 15035981]; PVT1 (BIND) [PMID 15035981]; PXK (BIND) [PMID 15035981]; PYGB (BioGRID) [PMID 27976729]; RALY (BioGRID) [PMID 27976729]; RARA (BioGRID) [PMID 27976729]; RARB (BIND) [PMID 15035981]; RBBP7 (BioGRID) [PMID 27976729]; RBM3 (BioGRID) [PMID 27976729]; RBMS3 (BIND) [PMID 15035981]; RBMX (BioGRID) [PMID 27976729].
REST interacts with RBSN (BIND) [PMID 15035981]; RCOR1 (IntAct/DIP/BioGRID/HPRD) [PMID 10449787, 15897453, 17939992, 25197063]; RERE (BioGRID) [PMID 27976729]; RFC1 (BioGRID) [PMID 27976729]; RING1 (DIP) [PMID 17468742]; RNF2 (IntAct/DIP/BioGRID) [PMID 17468742]; RPL10 (BioGRID) [PMID 27976729]; RPL10A (BioGRID) [PMID 27976729]; RPL11 (BioGRID) [PMID 27976729]; RPL12 (BioGRID) [PMID 27976729]; RPL13 (BioGRID) [PMID 27976729]; RPL13A (BioGRID) [PMID 27976729]; RPL14 (BioGRID) [PMID 27976729]; RPL15 (BioGRID) [PMID 27976729]; RPL17 (BioGRID) [PMID 27976729]; RPL18 (BioGRID) [PMID 27976729]; RPL18A (BioGRID) [PMID 27976729]; RPL19 (BioGRID) [PMID 27976729]; RPL21 (BioGRID) [PMID 27976729]; RPL22 (BioGRID) [PMID 27976729]; RPL23 (BioGRID) [PMID 27976729]; RPL23A (BIND/BioGRID) [PMID 15035981, 27976729]; RPL24 (BioGRID) [PMID 27976729]; RPL26 (BioGRID) [PMID 27976729]; RPL27 (BioGRID) [PMID 27976729].
REST interacts with RPL27A (BioGRID) [PMID 27976729]; RPL28 (BioGRID) [PMID 27976729]; RPL29 (BioGRID) [PMID 27976729]; RPL3 (BioGRID) [PMID 27976729]; RPL30 (BioGRID) [PMID 27976729]; RPL31 (BioGRID) [PMID 27976729]; RPL34 (BioGRID) [PMID 27976729]; RPL35 (BioGRID) [PMID 27976729]; RPL35A (BioGRID) [PMID 27976729]; RPL36A (BioGRID) [PMID 27976729]; RPL37A (BioGRID) [PMID 27976729]; RPL38 (BioGRID) [PMID 27976729]; RPL4 (BioGRID) [PMID 27976729]; RPL5 (BioGRID) [PMID 27976729]; RPL6 (BioGRID) [PMID 27976729]; RPL7 (BioGRID) [PMID 27976729]; RPL7A (BioGRID) [PMID 27976729]; RPL8 (BioGRID) [PMID 27976729]; RPL9 (BioGRID) [PMID 27976729]; RPL9P7 (BioGRID) [PMID 27976729]; RPL9P8 (BioGRID) [PMID 27976729]; RPLP0 (BioGRID) [PMID 27976729]; RPLP1 (BioGRID) [PMID 27976729]; RPLP2 (BioGRID) [PMID 27976729]; RPS10 (BioGRID) [PMID 27976729].
REST interacts with RPS11 (BioGRID) [PMID 27976729]; RPS13 (BioGRID) [PMID 27976729]; RPS14 (BioGRID) [PMID 27976729]; RPS15A (BioGRID) [PMID 27976729]; RPS16 (BioGRID) [PMID 27976729]; RPS17 (BioGRID) [PMID 27976729]; RPS18 (BioGRID) [PMID 27976729]; RPS19 (BioGRID) [PMID 27976729]; RPS2 (BioGRID) [PMID 27976729]; RPS20 (BioGRID) [PMID 27976729]; RPS23 (BioGRID) [PMID 27976729]; RPS24 (BioGRID) [PMID 27976729]; RPS25 (BioGRID) [PMID 27976729]; RPS26 (BioGRID) [PMID 27976729]; RPS27A (DIP) [PMID 18354483]; RPS27L (BioGRID) [PMID 27976729]; RPS29 (BioGRID) [PMID 27976729]; RPS3 (BioGRID) [PMID 27976729]; RPS3A (BioGRID) [PMID 27976729]; RPS4X (BioGRID) [PMID 27976729]; RPS6 (BioGRID) [PMID 27976729]; RPS7 (BioGRID) [PMID 27976729]; RPS8 (BioGRID) [PMID 27976729]; RPS9 (BioGRID) [PMID 27976729]; RPSA (BioGRID) [PMID 27976729].
REST interacts with RRM2B (BIND) [PMID 15035981]; RUVBL2 (BioGRID) [PMID 27976729]; SAMD1 (BioGRID) [PMID 27976729]; SCARA5 (BIND) [PMID 15035981]; SCHIP1 (BIND) [PMID 15035981]; SCYL1 (BioGRID) [PMID 25453754]; SDE2 (BioGRID) [PMID 27976729]; SEC23IP (BioGRID) [PMID 27976729]; SERBP1 (BioGRID) [PMID 27976729]; SF3A2 (BioGRID) [PMID 27976729]; SF3B1 (BioGRID) [PMID 27976729]; SF3B2 (BioGRID) [PMID 27976729]; SFPQ (BioGRID) [PMID 27976729]; SHQ1 (BIND) [PMID 15035981]; SIN3A (BioGRID) [PMID 10491605, 21693630]; SIN3B (BioGRID/HPRD) [PMID 10570134, 15197246]; SLC25A5 (BioGRID) [PMID 27976729]; SMARCA4 (IntAct/BioGRID) [PMID 12192000, 17023429]; SMARCA5 (BioGRID) [PMID 27976729]; SMARCC2 (IntAct/BioGRID) [PMID 12192000]; SMARCE1 (IntAct/BioGRID) [PMID 12192000]; SNRNP27 (BioGRID) [PMID 27976729]; SNRPA1 (BioGRID) [PMID 27976729]; SNRPD1 (BioGRID) [PMID 27976729]; SNRPD3 (BioGRID) [PMID 27976729].
REST interacts with SNRPE (BioGRID) [PMID 27976729]; SNRPN (BioGRID) [PMID 27976729]; SP1 (BioGRID) [PMID 15528196]; SPAG5 (BioGRID) [PMID 27976729]; SRP14 (BioGRID) [PMID 27976729]; SRSF1 (BioGRID) [PMID 27976729]; SRSF3 (BioGRID) [PMID 27976729]; SRSF5 (BioGRID) [PMID 27976729]; SRSF6 (BioGRID) [PMID 27976729]; SRSF7 (BioGRID) [PMID 27976729]; SRSF9 (BioGRID) [PMID 27976729]; SSBP1 (BioGRID) [PMID 27976729]; SSR3 (BIND) [PMID 15035981]; STAR (BIND) [PMID 15035981]; STRN4 (BioGRID) [PMID 27976729]; SUB1 (BioGRID) [PMID 20080105]; SUZ12 (BioGRID) [PMID 27634302]; SYNCRIP (BioGRID) [PMID 27976729]; SYNJ1 (BioGRID) [PMID 27976729]; TADA3 (BIND) [PMID 15035981]; TAF15 (BioGRID) [PMID 27976729]; TBP (BioGRID) [PMID 15197246]; TERF2 (BioGRID) [PMID 18818083]; TEX14 (BioGRID) [PMID 25453754]; TFDP1 (DIP) [PMID 17468742].
REST interacts with TGFBR2 (BIND) [PMID 15035981]; TM4SF4 (BIND) [PMID 15035981]; TNFRSF10B (BIND) [PMID 15035981]; TOPBP1 (BIND) [PMID 15035981]; TP53 (BioGRID) [PMID 32807901]; TP53INP1 (BIND) [PMID 15035981]; TREX1 (BIND) [PMID 15035981]; TRIM28 (BioGRID) [PMID 27976729]; TRIM55 (BIND) [PMID 15035981]; TUBA1C (BioGRID) [PMID 27976729]; TUBB (BioGRID) [PMID 27976729]; TUBB4B (BioGRID) [PMID 27976729]; TUFM (BioGRID) [PMID 27976729]; UBA52 (DIP) [PMID 18354483]; UBB (DIP) [PMID 18354483]; UBC (IntAct/DIP/BioGRID) [PMID 18354483, 18818083]; VHL (BIND) [PMID 15035981]; VIRMA (BioGRID) [PMID 29507755]; YBX1 (BioGRID) [PMID 27976729]; ZFAT (BIND) [PMID 15035981]; ZNF488 (BioGRID) [PMID 27976729]; ZNF598 (BioGRID) [PMID 28685749].
REST is in a complex with RCOR1 (CORUM) [PMID 10734093]; SIN3A (CORUM) [PMID 10734093].